Organism: Homo sapiens
Source: Enrichr library lncHUB lncRNA Co-Expression
Set type: genes whose expression correlates most with the named gene across public RNA-seq samples
Resource: https://amp.pharm.mssm.edu/lnchub/

Genes (100):
- CLCA2 (chloride channel accessory 2)
- OTX1 (orthodenticle homeobox 1)
- NFE2L2 (NFE2 like bZIP transcription factor 2)
- SULT2B1 (sulfotransferase family 2B member 1)
- SOX15 (SRY-box transcription factor 15)
- HR (HR lysine demethylase and nuclear receptor corepressor)
- EVPLL (envoplakin like)
- SPRR1A (small proline rich protein 1A)
- SOX21 (SRY-box transcription factor 21)
- KRT5 (keratin 5)
- CSTB (cystatin B)
- RDH12 (retinol dehydrogenase 12)
- FANCE (FA complementation group E)
- TMPRSS11F (transmembrane serine protease 11F)
- CSTA (cystatin A)
- C12orf56 (chromosome 12 open reading frame 56)
- USH1G (USH1 protein network component sans)
- ALOXE3 (arachidonate epidermal lipoxygenase 3)
- KLK10 (kallikrein related peptidase 10)
- GLTP (glycolipid transfer protein)
- ALOX12B (arachidonate 12-lipoxygenase, 12R type)
- PI3 (peptidase inhibitor 3)
- SPRR1B (small proline rich protein 1B)
- TGM1 (transglutaminase 1)
- KCNK7 (potassium two pore domain channel subfamily K member 7)
- PTHLH (parathyroid hormone like hormone)
- FGFBP1 (fibroblast growth factor binding protein 1)
- SBSN (suprabasin)
- SERPINB5 (serpin family B member 5)
- GJB6 (gap junction protein beta 6)
- TUBA4A (tubulin alpha 4a)
- KRT6A (keratin 6A)
- SACK1B (scaffolding CK1 anchoring protein B)
- HSPA4L (heat shock protein family A (Hsp70) member 4 like)
- SFN (stratifin)
- KRT6B (keratin 6B)
- LTB4R2 (leukotriene B4 receptor 2)
- KRT14 (keratin 14)
- GBP6 (guanylate binding protein family member 6)
- GRK7 (G protein-coupled receptor kinase 7)
- BICD2 (BICD cargo adaptor 2)
- KRT6C (keratin 6C)
- LTB4R (leukotriene B4 receptor)
- TM4SF19-DYNLT2B (TM4SF19-DYNLT2B readthrough (NMD candidate))
- IL20RB (interleukin 20 receptor subunit beta)
- DLK2 (delta like non-canonical Notch ligand 2)
- KLK9 (kallikrein related peptidase 9)
- GJB3 (gap junction protein beta 3)
- GJB5 (gap junction protein beta 5)
- MAPK6 (mitogen-activated protein kinase 6)
- PCYT1A (phosphate cytidylyltransferase 1A, choline)
- SLC2A1 (solute carrier family 2 member 1)
- TRIM29 (tripartite motif containing 29)
- DSP (desmoplakin)
- CERS3 (ceramide synthase 3)
- HAS3 (hyaluronan synthase 3)
- ATP13A5 (ATPase 13A5)
- TP63 (tumor protein p63)
- IPPK (inositol-pentakisphosphate 2-kinase)
- FAM25C (family with sequence similarity 25 member C)
- SPRR5 (small proline rich protein 5)
- SDR9C7 (short chain dehydrogenase/reductase family 9C member 7)
- KRTDAP (keratinocyte differentiation associated protein)
- FAM25G (family with sequence similarity 25 member G)
- KRT75 (keratin 75)
- PKP1 (plakophilin 1)
- PLSCR5 (phospholipid scramblase family member 5)
- PGLYRP3 (peptidoglycan recognition protein 3)
- TMEM40 (transmembrane protein 40)
- IVL (involucrin)
- TRIM7 (tripartite motif containing 7)
- PERP (p53 apoptosis effector related to PMP22)
- SLC10A6 (solute carrier family 10 member 6)
- SACK1G (scaffolding CK1 anchoring protein G)
- DSC2 (desmocollin 2)
- KRT16 (keratin 16)
- KLC3 (kinesin light chain 3)
- DENND2C (DENN domain containing 2C)
- BNC1 (basonuclin zinc finger protein 1)
- SPRR2D (small proline rich protein 2D)
- IL36RN (interleukin 36 receptor antagonist)
- TP53AIP1 (tumor protein p53 regulated apoptosis inducing protein 1)
- NECTIN1 (nectin cell adhesion molecule 1)
- CENPP (centromere protein P)
- FAM25A (family with sequence similarity 25 member A)
- ZNF750 (zinc finger protein 750)
- KRT17 (keratin 17)
- SACK1C (scaffolding CK1 anchoring protein C)
- ATP1B3 (ATPase Na+/K+ transporting subunit beta 3)
- DSG3 (desmoglein 3)
- RAET1L (retinoic acid early transcript 1L)
- OTOP3 (otopetrin 3)
- CCDC190 (coiled-coil domain containing 190)
- PRRG4 (proline rich and Gla domain 4)
- DSC3 (desmocollin 3)
- DUSP7 (dual specificity phosphatase 7)
- SPRR2E (small proline rich protein 2E)
- IL38 (interleukin 38)
- P2RY1 (purinergic receptor P2Y1)
- NUTM1 (NUT midline carcinoma family member 1)

Gene list: LINC01995
